MP_SPLIT_STERNUM
Mus musculus, MSigDB 2026.2.Mm, Mammalian Phenotype Ontology

the appearance of an abnormal division in the long flat bone of the chest which articulates with clavicle and first seven rib pairs

Exact source: MP:0004320

Members (17):
Cplane1, Hoxb4, Fgfr2, Myh10, Trps1, Hoxb2, Mosmo, Megf8, Grhl2, Wdr19, Igf2r, Dmrt2, Inpp5e, Gsk3b, Tmem216, Cdkn1c, Tmem107
